Gene set: PMC6622537-pone.0219774.s003.docx-0-CDK6 CDK6
Species: Homo sapiens
Database: Enrichr library Rummagene kinases
Study: PMC6622537
Set type: gene sets mined from supplementary tables of open-access papers
Resource: https://rummagene.com/

Genes (28):
CDKN2C, CDX2, CEBPA, CEP43, CHEK2, CREB1, CREBBP, CTNNB1, CYLD, DDB2, DDIT3, DDX5, DDX6, DEK, EGFR, ELK4, ERBB2, ETV4, ETV6, EWSR1, EXT1, EXT2, FBXW7, FEV, FGFR1,
FGFR2, FH, MECOM
